Organism: Xenopus laevis
Source: Alliance of Genome Resources disease annotations
Evidence codes: IEA electronic annotation

Associated genes (237):
- akt1.L: marker via orthology, IEA based on AKT1 (Hsa)
- akt1.S: marker via orthology, IEA based on AKT1 (Hsa)
- amacr.L (alpha-methylacyl-CoA racemase L homeolog): implicated via orthology, IEA based on AMACR (Hsa)
- apex1.L: implicated via orthology, IEA based on APEX1 (Hsa)
- apex1.S: implicated via orthology, IEA based on APEX1 (Hsa)
- areg.L: marker via orthology, IEA based on AREG (Hsa)
- areg.S: marker via orthology, IEA based on AREG (Hsa)
- aurka.L: marker via orthology, IEA based on AURKA (Hsa)
- aurka.S (aurora kinase A S homeolog): marker via orthology, IEA based on AURKA (Hsa)
- axin1.L (axin 1 L homeolog): implicated via orthology, IEA based on AXIN1 (Hsa)
- axin1.S: implicated via orthology, IEA based on AXIN1 (Hsa)
- bax.L: marker via orthology, IEA based on BAX (Hsa)
- bax.S: marker via orthology, IEA based on BAX (Hsa)
- bcl2.L: implicated via orthology, IEA based on BCL2 (Hsa) | marker via orthology, IEA based on BCL2 (Hsa)
- bcl2.S: implicated via orthology, IEA based on BCL2 (Hsa) | marker via orthology, IEA based on BCL2 (Hsa)
- birc5.L: marker via orthology, IEA based on BIRC5 (Hsa)
- birc5.S: marker via orthology, IEA based on BIRC5 (Hsa)
- birc5l.L: marker via orthology, IEA based on BIRC5 (Hsa)
- birc5l.S: marker via orthology, IEA based on BIRC5 (Hsa)
- brca1.L (breast cancer 1 L homeolog): implicated via orthology, IEA based on BRCA1 (Hsa)
- casp3.2.L: marker via orthology, IEA based on CASP3 (Hsa)
- casp3.2.S: marker via orthology, IEA based on CASP3 (Hsa)
- casp3.L (caspase 3, gene 1 L homeolog): marker via orthology, IEA based on CASP3 (Hsa)
- casp9.S: implicated via orthology, IEA based on CASP9 (Hsa)
- cav1.L: marker via orthology, IEA based on CAV1 (Hsa)
- cav1.S: marker via orthology, IEA based on CAV1 (Hsa)
- cbx7.L: marker via orthology, IEA based on CBX7 (Hsa)
- cbx7.S: marker via orthology, IEA based on CBX7 (Hsa)
- ccnd1.L (cyclin D1 L homeolog): marker via orthology, IEA based on CCND1 (Hsa)
- ccnd1.S: marker via orthology, IEA based on CCND1 (Hsa)
- ccne1.L: marker via orthology, IEA based on CCNE1 (Hsa)
- ccne1.S: marker via orthology, IEA based on CCNE1 (Hsa)
- ccng1.L: marker via orthology, IEA based on CCNG1 (Hsa)
- ccng1.S: marker via orthology, IEA based on CCNG1 (Hsa)
- cd44.L: marker via orthology, IEA based on CD44 (Hsa)
- cd44.S: marker via orthology, IEA based on CD44 (Hsa)
- cd82.L: marker via orthology, IEA based on CD82 (Hsa)
- cd82.S: marker via orthology, IEA based on CD82 (Hsa)
- cd9.S: marker via orthology, IEA based on CD9 (Hsa)
- cdc25a.L: implicated via orthology, IEA based on CDC25A (Hsa)
- cdc25a.S: implicated via orthology, IEA based on CDC25A (Hsa)
- cdc25b.L: marker via orthology, IEA based on CDC25B (Hsa)
- cdc25b.S: marker via orthology, IEA based on CDC25B (Hsa)
- cdh1.L: marker via orthology, IEA based on CDH1 (Hsa)
- cdh1.S: marker via orthology, IEA based on CDH1 (Hsa)
- cdh13.L: implicated via orthology, IEA based on CDH13 (Hsa)
- cdh13.S: implicated via orthology, IEA based on CDH13 (Hsa)
- cdk1.L: implicated via orthology, IEA based on CDK1 (Hsa)
- cdk1.S: implicated via orthology, IEA based on CDK1 (Hsa)
- cdk4.S: implicated via orthology, IEA based on CDK4 (Hsa)
- cdkn2b.L: implicated via orthology, IEA based on CDKN2B (Hsa)
- cdkn2b.S: implicated via orthology, IEA based on CDKN2B (Hsa)
- chek2.L: implicated via orthology, IEA based on CHEK2 (Hsa)
- col6a3.L: marker via orthology, IEA based on COL6A3 (Hsa)
- col6a3.S: marker via orthology, IEA based on COL6A3 (Hsa)
- comt.2.S: marker via orthology, IEA based on COMT (Hsa)
- comt.L: marker via orthology, IEA based on COMT (Hsa)
- comt.S: marker via orthology, IEA based on COMT (Hsa)
- ctnna1.L (catenin alpha 1 L homeolog): marker via orthology, IEA based on CTNNA1 (Hsa)
- ctnna1.S: marker via orthology, IEA based on CTNNA1 (Hsa)
- ctnnb1.L: marker via orthology, IEA based on CTNNB1 (Hsa)
- ctnnb1.S: marker via orthology, IEA based on CTNNB1 (Hsa)
- ctsb.L: marker via orthology, IEA based on CTSB (Hsa)
- ctsb.S: marker via orthology, IEA based on CTSB (Hsa)
- cyp1a1.L: marker via orthology, IEA based on CYP1A1 (Hsa)
- cyp1a1.S: marker via orthology, IEA based on CYP1A1 (Hsa)
- cyp1b1.L: marker via orthology, IEA based on CYP1B1 (Hsa)
- cyp1b1.S: marker via orthology, IEA based on CYP1B1 (Hsa)
- dapk1.L (death associated protein kinase 1 L homeolog): implicated via orthology, IEA based on DAPK1 (Hsa)
- dapk1.S: implicated via orthology, IEA based on DAPK1 (Hsa)
- dnmt1.L: marker via orthology, IEA based on DNMT1 (Hsa)
- dnmt1.S: marker via orthology, IEA based on DNMT1 (Hsa)
- dusp1.L: marker via orthology, IEA based on DUSP1 (Hsa)
- dusp1.S: marker via orthology, IEA based on DUSP1 (Hsa)
- e2f1.L: marker via orthology, IEA based on E2F1 (Hsa)
- e2f1.S: marker via orthology, IEA based on E2F1 (Hsa)
- eef1e1.L: marker via orthology, IEA based on EEF1E1 (Hsa)
- egfr.L: marker via orthology, IEA based on EGFR (Hsa)
- egfr.S: marker via orthology, IEA based on EGFR (Hsa)
- ephx1.L: implicated via orthology, IEA based on EPHX1 (Hsa)
- ephx1.S: implicated via orthology, IEA based on EPHX1 (Hsa)
- erbb2.L: implicated via orthology, IEA based on ERBB2 (Hsa) | marker via orthology, IEA based on ERBB2 (Hsa)
- erbb2.S: implicated via orthology, IEA based on ERBB2 (Hsa) | marker via orthology, IEA based on ERBB2 (Hsa)
- erbb3.L: marker via orthology, IEA based on ERBB3 (Hsa)
- erbb3.S (erb-b2 receptor tyrosine kinase 3 S homeolog): marker via orthology, IEA based on ERBB3 (Hsa)
- erbb4.L: marker via orthology, IEA based on ERBB4 (Hsa)
- erbb4.S: marker via orthology, IEA based on ERBB4 (Hsa)
- ercc2.L: implicated via orthology, IEA based on ERCC2 (Hsa)
- esr2.L: marker via orthology, IEA based on ESR2 (Hsa)
- ezh2.L: marker via orthology, IEA based on EZH2 (Hsa)
- ezh2.S (enhancer of zeste 2 polycomb repressive complex 2 subunit S homeolog): marker via orthology, IEA based on EZH2 (Hsa)
- f2.L: marker via orthology, IEA based on F2 (Hsa)
- f2.S: marker via orthology, IEA based on F2 (Hsa)
- fanca.L: implicated via orthology, IEA based on FANCA (Hsa)
- fas.S (Fas cell surface death receptor S homeolog): implicated via orthology, IEA based on FAS (Hsa)
- faslg.L: implicated via orthology, IEA based on FASLG (Hsa)
- faslg.S: implicated via orthology, IEA based on FASLG (Hsa)
- fgf1.L: implicated via orthology, IEA based on FGF1 (Hsa)
- fgf1.S: implicated via orthology, IEA based on FGF1 (Hsa)
- fgf2.L: implicated via orthology, IEA based on FGF2 (Hsa)
- fgf2.S: implicated via orthology, IEA based on FGF2 (Hsa)
- fgfr2.L: implicated via orthology, IEA based on FGFR2 (Hsa)
- fgfr2.S: implicated via orthology, IEA based on FGFR2 (Hsa)
- fgfr3.L: implicated via orthology, IEA based on FGFR3 (Hsa)
- fgfr3.S: implicated via orthology, IEA based on FGFR3 (Hsa)
- fhit.L: implicated via orthology, IEA based on FHIT (Hsa)
- fhit.S: implicated via orthology, IEA based on FHIT (Hsa)
- fn1.L: marker via orthology, IEA based on FN1 (Hsa)
- fn1.S: marker via orthology, IEA based on FN1 (Hsa)
- gstm1.S: implicated via orthology, IEA based on GSTM1 (Hsa)
- gstp1.L (glutathione S-transferase pi 1 L homeolog): implicated via orthology, IEA based on GSTP1 (Hsa)
- gstt1.L: implicated via orthology, IEA based on GSTT1 (Hsa)
- hmbs.L: marker via orthology, IEA based on HMBS (Hsa)
- hras.L: implicated via orthology, IEA based on HRAS (Hsa) | marker via orthology, IEA based on HRAS (Hsa)
- hspa1a.L: implicated via orthology, IEA based on HSPA1A (Hsa)
- hspa1a.S: implicated via orthology, IEA based on HSPA1A (Hsa)
- ifng.L: marker via orthology, IEA based on IFNG (Hsa)
- ifng.S: marker via orthology, IEA based on IFNG (Hsa)
- il1b.L: marker via orthology, IEA based on IL1B (Hsa)
- il1b.S: marker via orthology, IEA based on IL1B (Hsa)
- jup.L: marker via orthology, IEA based on JUP (Hsa)
- jup.S: marker via orthology, IEA based on JUP (Hsa)
- kdm4a.L: marker via orthology, IEA based on KDM4A (Hsa)
- kdm4a.S: marker via orthology, IEA based on KDM4A (Hsa)
- kdm4b.L: marker via orthology, IEA based on KDM4B (Hsa)
- kdm5b.L: marker via orthology, IEA based on KDM5B (Hsa)
- kdm5b.S: marker via orthology, IEA based on KDM5B (Hsa)
- kdr.L: marker via orthology, IEA based on KDR (Hsa) | implicated via orthology, IEA based on KDR (Hsa)
- kdr.S: implicated via orthology, IEA based on KDR (Hsa) | marker via orthology, IEA based on KDR (Hsa)
- kiss1.S: marker via orthology, IEA based on KISS1 (Hsa)
- kit.L: marker via orthology, IEA based on KIT (Hsa)
- kit.S (KIT proto-oncogene receptor tyrosine kinase S homeolog): marker via orthology, IEA based on KIT (Hsa)
- krasl.L: implicated via orthology, IEA based on KRAS (Hsa)
- krasl.S (KRAS proto-oncogene, GTPase like S homeolog): implicated via orthology, IEA based on KRAS (Hsa)
- map2k4.L: implicated via orthology, IEA based on MAP2K4 (Hsa)
- map2k4.S: implicated via orthology, IEA based on MAP2K4 (Hsa)
- mdm2.L: marker via orthology, IEA based on MDM2 (Hsa)
- mdm2.S: marker via orthology, IEA based on MDM2 (Hsa)
- mgmt.L: implicated via orthology, IEA based on MGMT (Hsa)
- mgmt.S: implicated via orthology, IEA based on MGMT (Hsa)
- mlh1.S: marker via orthology, IEA based on MLH1 (Hsa)
- mmp1.L: implicated via orthology, IEA based on MMP1 (Hsa) | marker via orthology, IEA based on MMP1 (Hsa)
- mmp1.S: implicated via orthology, IEA based on MMP1 (Hsa) | marker via orthology, IEA based on MMP1 (Hsa)
- mmp13.S (matrix metallopeptidase 13 S homeolog): marker via orthology, IEA based on MMP13 (Hsa)
- mmp2.S: marker via orthology, IEA based on MMP2 (Hsa)
- mmp9.2.L: marker via orthology, IEA based on MMP9 (Hsa)
- mmp9.2.S: marker via orthology, IEA based on MMP9 (Hsa)
- mmp9.S: marker via orthology, IEA based on MMP9 (Hsa)
- mre11.L: implicated via orthology, IEA based on MRE11 (Hsa)
- msh2.L: marker via orthology, IEA based on MSH2 (Hsa) | implicated via orthology, IEA based on MSH2 (Hsa)
- msh6.L: marker via orthology, IEA based on MSH6 (Hsa)
- mthfr.L: implicated via orthology, IEA based on MTHFR (Hsa)
- mthfr.S: implicated via orthology, IEA based on MTHFR (Hsa)
- mtr.L: implicated via orthology, IEA based on MTR (Hsa)
- myc.L: implicated via orthology, IEA based on MYC (Hsa) | marker via orthology, IEA based on MYC (Hsa)
- myc.S: implicated via orthology, IEA based on MYC (Hsa) | marker via orthology, IEA based on MYC (Hsa)
- nme2.L: marker via orthology, IEA based on NME2 (Hsa)
- nme2.S: marker via orthology, IEA based on NME2 (Hsa)
- nos3.L: marker via orthology, IEA based on NOS3 (Hsa)
- plk1.L: marker via orthology, IEA based on PLK1 (Hsa) | implicated via orthology, IEA based on PLK1 (Hsa)
- plk1.S: implicated via orthology, IEA based on PLK1 (Hsa) | marker via orthology, IEA based on PLK1 (Hsa)
- pmf1.L: implicated via orthology, IEA based on PMF1 (Hsa)
- pms2.L: implicated via orthology, IEA based on PMS2 (Hsa)
- prkca.L (protein kinase C, alpha L homeolog): marker via orthology, IEA based on PRKCA (Hsa)
- prkca.S: marker via orthology, IEA based on PRKCA (Hsa)
- pten.L (phosphatase and tensin homolog L homeolog): marker via orthology, IEA based on PTEN (Hsa) | implicated via orthology, IEA based on PTEN (Hsa)
- pten.S (phosphatase and tensin homolog S homeolog): marker via orthology, IEA based on PTEN (Hsa) | implicated via orthology, IEA based on PTEN (Hsa)
- ptgs2.L: marker via orthology, IEA based on PTGS2 (Hsa) | implicated via orthology, IEA based on PTGS2 (Hsa)
- ptgs2.S (prostaglandin-endoperoxide synthase 2S homeolog): implicated via orthology, IEA based on PTGS2 (Hsa) | marker via orthology, IEA based on PTGS2 (Hsa)
- ralbp1.L: marker via orthology, IEA based on RALBP1 (Hsa)
- ralbp1.S: marker via orthology, IEA based on RALBP1 (Hsa)
- rassf1.L (Ras association domain family member 1 L homeolog): implicated via orthology, IEA based on RASSF1 (Hsa)
- rassf1.S: implicated via orthology, IEA based on RASSF1 (Hsa)
- rb1.S: marker via orthology, IEA based on RB1 (Hsa) | implicated via orthology, IEA based on RB1 (Hsa)
- rela.L: marker via orthology, IEA based on RELA (Hsa)
- rela.S: marker via orthology, IEA based on RELA (Hsa)
- rhoa.2.S: marker via orthology, IEA based on RHOA (Hsa)
- rhoa.L: marker via orthology, IEA based on RHOA (Hsa)
- rhoa.S: marker via orthology, IEA based on RHOA (Hsa)
- rrm2.2.L: marker via orthology, IEA based on RRM2 (Hsa)
- rrm2.L: marker via orthology, IEA based on RRM2 (Hsa)
- runx3.L: implicated via orthology, IEA based on RUNX3 (Hsa)
- runx3.S: implicated via orthology, IEA based on RUNX3 (Hsa)
- serpine1.L: implicated via orthology, IEA based on SERPINE1 (Hsa)
- serpine1.S (serpin peptidase inhibitor, clade E (nexin, plasminogen activator inhibitor type 1), member 1 S homeolog): implicated via orthology, IEA based on SERPINE1 (Hsa)
- slc11a1.L: implicated via orthology, IEA based on SLC11A1 (Hsa)
- smad10.L: marker via orthology, IEA based on SMAD4 (Hsa)
- smad10.S: marker via orthology, IEA based on SMAD4 (Hsa)
- smad4.L: marker via orthology, IEA based on SMAD4 (Hsa)
- smad4.S: marker via orthology, IEA based on SMAD4 (Hsa)
- socs1.L: implicated via orthology, IEA based on SOCS1 (Hsa)
- socs1.S: implicated via orthology, IEA based on SOCS1 (Hsa)
- sod2.L: marker via orthology, IEA based on SOD2 (Hsa)
- sod2.S: marker via orthology, IEA based on SOD2 (Hsa)
- sox4.L: implicated via orthology, IEA based on SOX4 (Hsa)
- sox4.S: implicated via orthology, IEA based on SOX4 (Hsa)
- sparc.L: marker via orthology, IEA based on SPARC (Hsa)
- sparc.S: marker via orthology, IEA based on SPARC (Hsa)
- srsf9.L: marker via orthology, IEA based on SRSF9 (Hsa)
- srsf9.S (serine/arginine-rich splicing factor 9 S homeolog): marker via orthology, IEA based on SRSF9 (Hsa)
- sult1a1.S: implicated via orthology, IEA based on SULT1A1 (Hsa)
- tert.L: implicated via orthology, IEA based on TERT (Hsa)
- tgfbr1.L: implicated via orthology, IEA based on TGFBR1 (Hsa)
- tgfbr1.S: implicated via orthology, IEA based on TGFBR1 (Hsa)
- thbs1.L: marker via orthology, IEA based on THBS1 (Hsa)
- thbs1.S: marker via orthology, IEA based on THBS1 (Hsa)
- timp2.L: marker via orthology, IEA based on TIMP2 (Hsa)
- timp2.S: marker via orthology, IEA based on TIMP2 (Hsa)
- timp3.L: implicated via orthology, IEA based on TIMP3 (Hsa)
- timp3.S: implicated via orthology, IEA based on TIMP3 (Hsa)
- tlr2.L: implicated via orthology, IEA based on TLR2 (Hsa)
- tlr2.S: implicated via orthology, IEA based on TLR2 (Hsa)
- top2a.L: marker via orthology, IEA based on TOP2A (Hsa)
- tp53.L: marker via orthology, IEA based on TP53 (Hsa)
- tp53.S: marker via orthology, IEA based on TP53 (Hsa)
- tp63.L (tumor protein p63 L homeolog): marker via orthology, IEA based on TP63 (Hsa)
- tp63.S: marker via orthology, IEA based on TP63 (Hsa)
- tp73.L: marker via orthology, IEA based on TP73 (Hsa)
- tp73.S: marker via orthology, IEA based on TP73 (Hsa)
- trim29.L: implicated via orthology, IEA based on TRIM29 (Hsa)
- trim29.S: implicated via orthology, IEA based on TRIM29 (Hsa)
- tymp.L: marker via orthology, IEA based on TYMP (Hsa)
- ube2i.L: marker via orthology, IEA based on UBE2I (Hsa)
- ube2i.S: marker via orthology, IEA based on UBE2I (Hsa)
- vegfa.L: marker via orthology, IEA based on VEGFA (Hsa)
- vegfa.S: marker via orthology, IEA based on VEGFA (Hsa)
- vegfc.L: marker via orthology, IEA based on VEGFC (Hsa)
- vegfc.S: marker via orthology, IEA based on VEGFC (Hsa)
- vegfd.L: marker via orthology, IEA based on VEGFD (Hsa)
- wif1.L: implicated via orthology, IEA based on WIF1 (Hsa)
- wif1.S: implicated via orthology, IEA based on WIF1 (Hsa)
- wnt7b.L: marker via orthology, IEA based on WNT7B (Hsa)
- wnt7b.S: marker via orthology, IEA based on WNT7B (Hsa)
- xdh.L (xanthine dehydrogenase L homeolog): implicated via orthology, IEA based on XDH (Hsa)
- xdh.S: implicated via orthology, IEA based on XDH (Hsa)
- xrcc1.L: implicated via orthology, IEA based on XRCC1 (Hsa)
- xrcc1.S: implicated via orthology, IEA based on XRCC1 (Hsa)

Further genes annotated to more specific terms (4):
ca2.L, ca2.S, kdm6a.L, kdm6a.S

Disease: urinary bladder cancer
An urinary system cancer that results in malignant growth located in the urinary bladder.
Identifier: DOID:11054
Synonyms: bladder cancer; bladder cancers; cancer of bladder; cancer of the bladder; malignant tumor of urinary bladder; tumor of the bladder
Parent terms: is a urinary system cancer; is a Urinary Bladder Neoplasm
Child terms with annotated genes: bladder carcinoma (9)
